cell junction organization
Danio rerio, FishEnrichr library Phenotype GeneRIF

Set type: genes linked to the term through PubMed papers that mention both

Genes (10):
panx1a gja1b prnpa ctbp2l mmp11a ctbp1 serpinh1b entpd1 mmp11b tjp1a
